Organism: Homo sapiens
Source: TISSUES (Jensen lab), knowledge channel; confidence from 1 to 5
Aspect: BrendaTissueOBO

Genes annotated directly: confidence 4, UniProtKB-RC (49):
ABCC8 ADGRE5 ADH7 AKT1 ARID5B BDKRB2 CCL11 CCL13 CD44 CD86 CDC123 CNOT9 COL17A1 COL9A2 CPOX DLX3 DLX4 DSC1 DSC3 DSG1 DSP DUSP1 DUSP6 EGR1 FGF9
FLG GBP2 GSK3A HMOX1 IFIT3 KLC1 KRT10 LORICRIN MGST1 NFIB NFIX PCMT1 PDGFRA PLXNC1 PTPRK PTX3 SCEL SERPING1 SPINK6 TGM3 TGM5 TRUB1 UBE2S YY1

Term: prepuce
A fold of skin that covers the glans of the penis.
Identifier: BTO:0001113
Parent terms: part of penis
